Organism: Mus musculus
Source: Mouse Genome Informatics, Mammalian Phenotype annotations of single-gene genotypes

Genes whose perturbation gives this phenotype (15):
- Lama1 (laminin, alpha 1): Lama1<tm1Ekb>/Lama1<tm1Ekb> PMID:15668394; Lama1<tm1.1Ekb>/Lama1<tm1.1Ekb> PMID:15668394
- Slc31a1 (solute carrier family 31, member 1): Slc31a1<tm1Jgt>/Slc31a1<tm1Jgt> PMID:11391004
- Pomt1 (protein-O-mannosyltransferase 1): Pomt1<tm1Jec>/Pomt1<tm1Jec> PMID:15383666
- Pofut2 (protein O-fucosyltransferase 2): Pofut2<Gt(RST434)Byg>/Pofut2<Gt(RST434)Byg> PMID:20637190
- Pomt2 (protein-O-mannosyltransferase 2): Pomt2<tm1.2Hhu>/Pomt2<tm1.2Hhu> PMID:21452199
- Knk: Knk/Knk PMID:19877283
- Dag1 (dystroglycan 1): Dag1<tm1.1Sabl>/Dag1<tm1.1Sabl> PMID:38616731
- Fktn (fukutin): Fktn<tm1Ttd>/Fktn<tm1Ttd> PMID:15837576
- Ptbp1 (polypyrimidine tract binding protein 1): Ptbp1<tm1Msol>/Ptbp1<tm1Msol> PMID:21423341
- Htt (huntingtin): Htt<tm1Szi>/Htt<tm1Szi> PMID:7550343
- Col4a1 (collagen, type IV, alpha 1): Col4a1<deltaex40>/Col4a1<deltaex40> PMID:15905400
- Ugcg (UDP-glucose ceramide glucosyltransferase): Ugcg<tm1Rlp>/Ugcg<tm1Rlp> PMID:10430909
- Tfap2c (transcription factor AP-2, gamma): Tfap2c<tm1Will>/Tfap2c<tm1Will> PMID:12015300
- t (t-complex): t<wPas1>/t<wPas1> PMID:7461454
- Plod3 (procollagen-lysine, 2-oxoglutarate 5-dioxygenase 3): Plod3<tm1Rmyl>/Plod3<tm1Rmyl> PMID:16467571; Plod3<tm2Rmyl>/Plod3<tm2Rmyl> PMID:16467571

Further genes annotated to more specific terms (3):
Dad1, Abi1, Smad4

Phenotype: abnormal Reichert's membrane morphology
any structural anomaly of the extraembryonic basement membrane that forms on the inner surface of the trophectoderm during placenta morphogenesis and is secreted by the distal parietal endoderm; required for the maternofetal exchange of nutrients and is important for the postgastrulation development
Identifier: MP:0003954
Parent terms: is a abnormal parietal endoderm morphology
Child terms with annotated genes: absent Reichert's membrane (2); abnormal Reichert's membrane thickness (6)
